Organism: Sus scrofa
Source: miEAA, miRBase Seed family mature

microRNAs (1):
ssc-miR-7137-5p

microRNA set: GGGGGAA
